Organism: Homo sapiens
Source: Probes & Drugs

Targets (20):
- ADK (adenosine kinase): inhibitor; biochemical pActivity 6.15
- COX5A (cytochrome c oxidase subunit 5A): inhibitor; biochemical pActivity 6.06
- CSNK1A1 (casein kinase 1 alpha 1): inhibitor; biochemical pActivity 6.88
- CSNK1D (casein kinase 1 delta): inhibitor; biochemical pActivity 8.18
- CSNK1E (casein kinase 1 epsilon): inhibitor; biochemical pActivity 7.73
- CSNK1G1 (casein kinase 1 gamma 1): inhibitor; biochemical pActivity 5.93
- CSNK1G3 (casein kinase 1 gamma 3): inhibitor; biochemical pActivity 6.13
- MAP4K5 (mitogen-activated protein kinase kinase kinase kinase 5): inhibitor; biochemical pActivity 5.95
- MAPK10 (mitogen-activated protein kinase 10): inhibitor; biochemical pActivity 6.3
- MAPK11 (mitogen-activated protein kinase 11): inhibitor; biochemical pActivity 7.49
- MAPK14 (mitogen-activated protein kinase 14): inhibitor; biochemical pActivity 8.8; cellular pActivity 8.85
- MAPK9 (mitogen-activated protein kinase 9): inhibitor; biochemical pActivity 6.57
- MAPKAPK2 (MAPK activated protein kinase 2): inhibitor; biochemical pActivity 7.93
- NLK (nemo like kinase): inhibitor; biochemical pActivity 6.69
- PKN3 (protein kinase N3): inhibitor; biochemical pActivity 5.72
- PRKCA (protein kinase C alpha): inhibitor; biochemical pActivity 6.25
- PRKCB (protein kinase C beta): inhibitor; biochemical pActivity 5.95
- PRKD2 (protein kinase D2): inhibitor; biochemical pActivity 6.0
- PRKD3 (protein kinase D3): inhibitor; biochemical pActivity 5.78
- RIPK2 (receptor interacting serine/threonine kinase 2): inhibitor; biochemical pActivity 6.51

Compound: SB-238039-R
